Organism: Homo sapiens
Source: Harmonizome dataset NURSA Protein-Protein Interactions
Set type: interacting protein
Association: protein-protein associations by co-occurrence of proteins in complexes recovered using IP-MS
Measurement: protein complex by immuno-precipitation followed by mass spectrometry

Genes (5):
GIT1, ARHGEF6, GIT2, PAK1, PAK2

Gene list: ARHGEF7
Rho guanine nucleotide exchange factor (GEF) 7. Rho GTPases play a fundamental role in numerous cellular processes triggered by extracellular stimuli that work through G protein coupled receptors. The encoded protein belongs to a family of cytoplasmic proteins that activate the Ras-like family of Rho proteins by exchanging bound GDP for GTP. It forms a complex with the small GTP binding protein Rac1 and recruits Rac1 to membrane ruffles and to focal adhesions. This protein can induce membrane ruffling. Multiple alternatively spliced transcript variants encoding different isoforms have been described for this gene. [provided by RefSeq, Jul 2008] (NCBI Entrez Gene Database, 8874)
Link: http://www.ncbi.nlm.nih.gov/gene/8874
